SIX1 (SIX homeobox 1)
Homo sapiens, ChEA3 tissue library, cervix

Content: genes co-expressed with the factor in samples of this tissue

Co-expressed genes (300):
NEFH, LRRC1, BICD2, RTKN, LMNB2, MAP7D1, REPS1, PREP, PLS1, PDLIM1, LRRC42, DCUN1D5, POLR3G, C2CD4C, MICAL2, DRAP1, PSMD2, EPB41L4B, HMCES, CPOX, LGALSL, ACOT7, IGFBPL1, SLC35F2, RPIA,
SLBP, MYO5B, SACK1B, LHX6, CALM3, UAP1, PRKCQ, MRGBP, P2RY2, CTSV, EDARADD, PRSS16, PHYHIPL, RGS20, RRAS2, MIS18A, GPR39, AKIRIN1, ARHGEF35, HOXA4, ABHD12, HOOK1, SOX15, NXT1, STAU1,
CDCA4, HOXA2, EFNB1, METAP1, CTAGE8, ALKBH8, TUBB8, RP11-343C2.11, NTF4, BLCAP, FKBP1A, CDC50B, AP1S1, TTLL11, CCND1, TSPAN1, CDK5R1, ENTPD6, SERPINB5, DEK, TOMM22, CGB7, RGS14, BAK1, SFN,
ZBED4, HOXD8, ENOPH1, NETO2, BUD13, CD2AP, COL17A1, B3GNT2, OVOL2, B4GALT5, PRELID3B, MBOAT2, TCF15, HMOX2, UBE2G1, PAQR9, CANT1, ITGA6, TJP2, IGF2BP2, GNPNAT1, TRNP1, CAV2, NANP, ALOXE3,
C18orf54, CNTNAP3P2, NUCLEOLIN, DNAJC5, AFAP1L2, PORCN, BNC1, ACTG1P11, ACTG1P2, CBFB, GJB3, FAM219A, STK35, HCG4, DCK, GALNT12, SH2D5, PPP1CA, REEP3, PPP1R3D, GINS1, CDH3, UBE2K, ALDH4A1, DAXX,
POLR3F, SAE1, PTPN1, ZNF878, SEMA7A, VTA1, SERPINB7, DLGAP5, YWHAZ, HOXA1, C1orf116, KCNQ5, ARL4D, EHF, FAM110C, ESRP1, F3, BAIAP2L2, PTGES3, PTBP3, WNT7A, LHX1, AL109923.1, ISM2, ELAVL2,
TGFA, GALNT3, GALNT14, AC004556.1, CGB8, ZBED2, PPTC7, LAMB3, FAM3C2P, LNX2, PPP4R4, ZNF625-ZNF20, PIP4K2C, KHSRPP1, FOXD1, MDFI, ANXA8, TUBB6, SH3RF1, GPR19, AL590763.16, YWHAB, ANKRD20A10P, MYH16, LAMA3,
RP11-77K12.1, CAV1, TP63, ASIC2, TOMM34, EPCAM, TIGD4, PPM1J, LRRC8A, PRKCI, AP1M2, SLC71A2, NKX1-2, NPBWR1, KDF1, CLDN7, CDC20P1, ELFN2, RMI1, AC008522.1, WASL, CLTB, TACSTD2, PXN, TOX2,
RIMS3, GOLT1A, RP11-641D5.1, HMGA2, ADGRF4, KLF7, AFAP1L1, RAB38, SCAF4, CFL1, IRF6, HNRNPA1P33, BMAL2, PIAS3, BARX2, BEX1, CDCA8, CST6, MMP28, RIPK4, PPP1R14C, RP11-1365D11.1, CHCHD6, LRRC8C, KLK14,
TMEM171, PARL, AL021546.6, RPS6KA1, SLC2A9, PGM2, UBTD1, GPRIN1, EFNB2, PLPBP, IRX4, TSLIG3A, STEAP1B, NAA50, SERINC2, KLF16, STK24P1, C4orf46, CAP1, RP11-402P6.12, TFDP1, LAMC2, HNRNPA1P8, PPARD, FZD6,
SNRPFP1, LRATD2, SLC25A43, CDS1, ARB2BP, ZNF518B, NDFIP2, ADISSP, EEF1A1P1, CTA-313A17.3, EZR, AC005336.4, PRPF4, RSPO4, RBM11, KLF7P1, VSTM2L, GCK, ARL6, VEGFC, TPX2, HSPE1-MOB4, RP11-321N4.5, ZNF212, SLC34A1,
TBC1D22B, ALDH1A3, HTR7, STEAP1, GALNT18, PLXNA2, S100A14, YWHAH, EMP1, RAG1, INMT-MINDY4, ALCAM, GID8, AJAP1, CEP55, THOC3, DCBLD2, MELK, TECRP1, CYP2J2, QRFPR, DOLPP1, JPT2, ASAP2, ERO1A
